# negative regulation of activin receptor signaling pathway (GO:0032926)

Organism: Rattus norvegicus
Source: miEAA, GO Annotations indirect mature

microRNAs (8):
rno-miR-130a-3p, rno-miR-21-5p, rno-miR-290, rno-miR-30a-5p, rno-miR-30b-5p, rno-miR-30c-5p, rno-miR-30e-5p, rno-miR-382-5p
